detoxification of cadmium ion
Pseudomonas aeruginosa PAO1, Gene Ontology annotations

Any process that reduces or removes the toxicity of cadmium ion. These may include transport of cadmium away from sensitive areas and to compartments or complexes whose purpose is sequestration of cadmium ion.

Identifier: GO:0071585
Parent terms: is a detoxification of inorganic compound; part of stress response to cadmium ion
Aspect: biological process
Evidence codes: IBA biological aspect of ancestor

Genes annotated directly (1):
- PA0320 (hypothetical protein): involved in, IBA
